limb bud formation
Sus scrofa, Gene Ontology annotations

The process pertaining to the initial formation of a limb bud from unspecified parts. This process begins with the formation of a local condensation of mesenchyme cells within the prospective limb field, and ends when a limb bud is recognizable.

Identifier: GO:0060174
Synonyms: limb formation; limbbud formation
Parent terms: is a anatomical structure formation involved in morphogenesis; part of limb morphogenesis
Aspect: biological process
Evidence codes: IEA electronic annotation

Genes annotated directly: involved in, IEA (5):
ZNF219, WNT3, PLXNA2, SOX9, SEMA3C
